Coffin-Siris syndrome 2
Rattus norvegicus, Alliance of Genome Resources disease annotations

A Coffin-Siris syndrome that has material basis in an autosomal dominant mutation of the ARID1A gene on chromosome 1p36.11.

Identifier: DOID:0070044
Synonyms: ARID1A-RELATED BAFOPATHY; ARID1A-RELATED CONDITION; autosomal dominant mental retardation 14; CSS2; INTELLECTUAL DISABILITY, AUTOSOMAL DOMINANT 14; MRD14
Parent terms: is a Coffin-Siris syndrome
Evidence codes: IEA electronic annotation

Associated genes (2):
- Arid1a (AT-rich interaction domain 1A): implicated via orthology, IEA based on ARID1A (Hsa), osa (Dme)
- Arid1b (AT-rich interaction domain 1B): implicated via orthology, IEA based on osa (Dme)
